GO term: fructose-6-phosphate binding
Species: Mus musculus
Database: Gene Ontology annotations
Description: Binding to fructose 6-phosphate.
Identifier: GO:0070095
Synonyms: fructose 6-phosphate binding
Parent terms: is a anion binding; is a carbohydrate derivative binding
Aspect: molecular function
Evidence codes: IBA biological aspect of ancestor; IEA electronic annotation; ISO sequence orthology; ISS sequence or structural similarity

Genes annotated directly (5):
- Gckr (glucokinase regulatory protein): enables, ISS; IBA; ISO
- Pfkfb1 (6-phosphofructo-2-kinase/fructose-2,6-biphosphatase 1): enables, ISO
- Pfkl (phosphofructokinase, liver, B-type): enables, IBA; ISO; IEA
- Pfkm (phosphofructokinase, muscle): enables, IBA; ISO
- Pfkp (phosphofructokinase, platelet): enables, IBA; ISO
